Gene list: HP_HALLUCINATIONS
Species: Homo sapiens
Database: MSigDB 2026.2.Hs, Human Phenotype Ontology
Description: Hallucinations. Perceptions in a conscious and awake state that, in the absence of external stimuli, have qualities of real perception. These perceptions are vivid, substantial, and located in external objective space. []
Exact source: HP:0000738

Members (150):
- ABCB1 (ATP binding cassette subfamily B member 1)
- ADH1C (alcohol dehydrogenase 1C (class I), gamma polypeptide)
- ALAD (aminolevulinate dehydratase)
- ALDH4A1 (aldehyde dehydrogenase 4 family member A1)
- ALDH5A1 (aldehyde dehydrogenase 5 family member A1)
- APOL2 (apolipoprotein L2)
- APP (amyloid beta precursor protein)
- ARSA (arylsulfatase A)
- ATM (ATM serine/threonine kinase)
- ATP13A2 (ATPase cation transporting 13A2)
- ATP7B (ATPase copper transporting beta)
- ATXN2 (ataxin 2)
- ATXN3 (ataxin 3)
- ATXN8OS (ATXN8 opposite strand lncRNA)
- BCKDHA (branched chain keto acid dehydrogenase E1 subunit alpha)
- BCS1L (BCS1 ubiquinol-cytochrome c reductase complex chaperone)
- BMPR1A (bone morphogenetic protein receptor type 1A)
- BPTF (bromodomain PHD finger transcription factor)
- BRCA2 (BRCA2 DNA repair associated)
- C9orf72 (C9orf72-SMCR8 complex subunit)
- CACNA1A (calcium voltage-gated channel subunit alpha1 A)
- CDH2 (cadherin 2)
- CEP85L (centrosomal protein 85L)
- CHCHD10 (coiled-coil-helix-coiled-coil-helix domain containing 10)
- CHCHD2 (coiled-coil-helix-coiled-coil-helix domain containing 2)
- CHEK2 (checkpoint kinase 2)
- CHI3L1 (chitinase 3 like 1)
- CISD2 (CDGSH iron sulfur domain 2)
- CLN6 (CLN6 transmembrane ER protein)
- CLTRN (collectrin, amino acid transport regulator)
- CPOX (coproporphyrinogen oxidase)
- CSF1R (colony stimulating factor 1 receptor)
- CTSH (cathepsin H)
- CYP27A1 (cytochrome P450 family 27 subfamily A member 1)
- DAOA (D-amino acid oxidase activator)
- DCAF17 (DDB1 and CUL4 associated factor 17)
- DEPDC5 (DEP domain containing 5, GATOR1 subcomplex subunit)
- DNAJC13 (DnaJ heat shock protein family (Hsp40) member C13)
- DNAJC5 (DnaJ heat shock protein family (Hsp40) member C5)
- DNAJC6 (DnaJ heat shock protein family (Hsp40) member C6)
- DNM1L (dynamin 1L)
- DNMT1 (DNA methyltransferase 1)
- DRD3 (dopamine receptor D3)
- ECM1 (extracellular matrix protein 1)
- EIF4G1 (eukaryotic translation initiation factor 4 gamma 1)
- EPCAM (epithelial cell adhesion molecule)
- EPG5 (ectopic P-granules 5 autophagy tethering factor)
- EPM2A (EPM2A glucan phosphatase, laforin)
- FBXO7 (F-box protein 7)
- FIG4 (FIG4 phosphoinositide 5-phosphatase)
- FUS (FUS DNA/RNA binding protein)
- GBA1 (glucosylceramidase beta 1)
- GCSH (glycine cleavage system protein H)
- GIGYF2 (GRB10 interacting GYF protein 2)
- GRN (granulin precursor)
- HCRT (hypocretin neuropeptide precursor)
- HLA-B (major histocompatibility complex, class I, B)
- HLA-DQB1 (major histocompatibility complex, class II, DQ beta 1)
- HLA-DRB1 (major histocompatibility complex, class II, DR beta 1)
- HMBS (hydroxymethylbilane synthase)
- HTR2A (5-hydroxytryptamine receptor 2A)
- HTRA1 (HtrA serine peptidase 1)
- HTRA2 (HtrA serine peptidase 2)
- HTT (huntingtin)
- JPH3 (junctophilin 3)
- KRAS (KRas proto-oncogene, GTPase)
- LGI1 (leucine rich glioma inactivated 1)
- LRRC7 (leucine rich repeat containing 7)
- LRRK2 (leucine rich repeat kinase 2)
- MAN2B1 (mannosidase alpha class 2B member 1)
- MAPT (microtubule associated protein tau)
- MED12 (mediator complex subunit 12)
- MICAL1 (microtubule associated monooxygenase, calponin and LIM domain containing 1)
- MLH1 (mutL homolog 1)
- MMACHC (metabolism of cobalamin associated C)
- MOG (myelin oligodendrocyte glycoprotein)
- MSH2 (mutS homolog 2)
- MSH6 (mutS homolog 6)
- MT-TT (mitochondrially encoded tRNA threonine)
- MTHFR (methylenetetrahydrofolate reductase)
- MUTYH (mutY DNA glycosylase)
- NDP (norrin cystine knot growth factor NDP)
- NHLRC1 (NHL repeat containing E3 ubiquitin protein ligase 1)
- NOTCH3 (notch receptor 3)
- NPAT (nuclear protein, coactivator of histone transcription)
- NPRL2 (NPR2 like, GATOR1 complex subunit)
- NPRL3 (NPR3 like, GATOR1 complex subunit)
- NR4A2 (nuclear receptor subfamily 4 group A member 2)
- OPA1 (OPA1 mitochondrial dynamin like GTPase)
- P2RY11 (purinergic receptor P2Y11)
- P4HA2 (prolyl 4-hydroxylase subunit alpha 2)
- PARK7 (Parkinsonism associated deglycase)
- PDGFRB (platelet derived growth factor receptor beta)
- PIK3CA (phosphatidylinositol-4,5-bisphosphate 3-kinase catalytic subunit alpha)
- PINK1 (PTEN induced kinase 1)
- PMS1 (PMS1 homolog 1, mismatch repair system component)
- PMS2 (PMS1 homolog 2, mismatch repair system component)
- PODXL (podocalyxin like)
- POLD1 (DNA polymerase delta 1, catalytic subunit)
- POLE (DNA polymerase epsilon, catalytic subunit)
- PPIB (peptidylprolyl isomerase B)
- PPOX (protoporphyrinogen oxidase)
- PPT1 (palmitoyl-protein thioesterase 1)
- PRDM8 (PR/SET domain 8)
- PRKN (parkin RBR E3 ubiquitin protein ligase)
- PRNP (prion protein (Kanno blood group))
- PSAP (prosaposin)
- PSEN1 (presenilin 1)
- PSEN2 (presenilin 2)
- PSMD12 (proteasome 26S subunit, non-ATPase 12)
- PTPN22 (protein tyrosine phosphatase non-receptor type 22)
- PUS3 (pseudouridine synthase 3)
- RAB32 (RAB32, member RAS oncogene family)
- RAB3A (RAB3A, member RAS oncogene family)
- RELN (reelin)
- RPS20 (ribosomal protein S20)
- RTN4R (reticulon 4 receptor)
- SCN3A (sodium voltage-gated channel alpha subunit 3)
- SEMA4A (semaphorin 4A)
- SLC25A13 (solute carrier family 25 member 13)
- SLC2A3 (solute carrier family 2 member 3)
- SLC6A19 (solute carrier family 6 member 19)
- SNCA (synuclein alpha)
- SNCAIP (synuclein alpha interacting protein)
- SNCB (synuclein beta)
- SON (SON DNA and RNA binding protein)
- SORL1 (sortilin related receptor 1)
- SPART (spartin)
- SQSTM1 (sequestosome 1)
- SYN2 (synapsin II)
- SYNJ1 (synaptojanin 1)
- TARDBP (TAR DNA binding protein)
- TBK1 (TANK binding kinase 1)
- TBP (TATA-box binding protein)
- TGFBR2 (transforming growth factor beta receptor 2)
- TNFSF4 (TNF superfamily member 4)
- TOMM40 (translocase of outer mitochondrial membrane 40)
- TRANK1 (tetratricopeptide repeat and ankyrin repeat containing 1)
- TREM2 (triggering receptor expressed on myeloid cells 2)
- TRRAP (transformation/transcription domain associated protein)
- TTC19 (tetratricopeptide repeat domain 19)
- TTR (transthyretin)
- UCHL1 (ubiquitin C-terminal hydrolase L1)
- UPF3B (UPF3B regulator of nonsense mediated mRNA decay)
- VCP (valosin containing protein)
- VPS13C (vacuolar protein sorting 13 homolog C)
- VPS35 (VPS35 retromer complex component)
- WFS1 (wolframin ER transmembrane glycoprotein)
- ZDHHC9 (zDHHC palmitoyltransferase 9)
- ZNF365 (zinc finger protein 365)
